SFTPD (Homo sapiens): relations recorded in curated interaction databases

SFTPD interacts with ACE2 (IntAct) [PMID 17412287, 33784482]; DCN (BioGRID/HPRD) [PMID 12730206]; DMBT1 (IntAct/BioGRID/HPRD) [PMID 9153228, 10101009]; DNAJC2 (BioGRID) [PMID 26344197]; MASP1 (IntAct) [PMID 9153228]; MFAP4 (HPRD) [PMID 10542261]; SFTPA1 (BioGRID) [PMID 10101009]; UPK1A (IntAct) [PMID 28228557].